Relations of Homo sapiens MS4A10 in MSigDB transcription factor motif sets, through Pathway Commons

MS4A10 has its expression controlled by TCF3.